# MCF7 Nuclear N4 30609389

Organism: Homo sapiens
Source: Enrichr library SubCell BarCode
Set type: proteins located in a subcellular compartment
Resource: http://www.subcellbarcode.org/

Genes (1028):
API5, CTR9, CDKN1B, SOX4, RPA1, CSTF2, ARID3A, NCAPH2, TSLIG2, FKBP14, USP48, TIMM8A, CDK7, HDAC1, SFMBT1, KDM3A, AMOT, SLX9, PMS2, LGMN, NCAPD3, AHNAK, SSBP2, UTS2, HMCES,
SREK1, RNF8, ELL2, SGK1, WRNIP1, LEO1, ANGEL2, HCFC1, DHX40, YY2, LARP7, RANBP3, MLF2, ATP5IF1, USP28, TDP2, POLK, RPAIN, SUB1, TPX2, TRPS1, SCAF4, IRF2, ERP29, CDT1,
RAMAC, SYNPO2, FOXM1, WBP11, BCL9, SNRPA1, RPRD2, DHX16, ZNF507, PIAS3, TBL1XR1, MEF2A, SURF2, RXRA, RBPJ, ANP32A, KHSRP, E2F1, KIF4A, CPOX, HES1, CYCS, FOXC1, GABRB1, MDM2,
PLCXD1, ZHX2, SHROOM2, UHRF2, RNF4, TIMM8B, TWSG1, DCUN1D4, CTDP1, ORC6, ZMAT2, NBN, RBM12, ELAC2, GREB1L, C9orf78, TSEN54, PABPN1, ZNF410, ZZZ3, RBM25, CREBZF, PLA2G15, PDIA4, KDM1A,
ACOT1, TRMT10A, LRPAP1, WAC, MASTL, CCNL1, BUB3, FBXO33, FBXL17, TET2, SRRM2, TGIF1, SAMHD1, FBXO22, PRRC2B, GTF2F1, YY1, RSRC1, SATB2, CORO1C, KDM4A, MPPED2, ZFPM1, DFFB, RAD51D,
YAF2, LMX1B, RNASEH2B, SEM1, RPRD1B, HDAC3, CFDP1, TDP1, NABP2, RNGTT, RECQL, CDK12, PRPF40B, NAF1, SCAF8, PABIR1, EIF3C, METRN, RPS6KA5, CUTC, E2F3, CDC45, KLF5, TFAP4, ZBTB43,
LAD1, ELOF1, SCML2, PBX3, RBL1, ZBED1, KDM5C, ASH2L, PPARG, ORC5, NCOR1, RPP21, DPF1, TAF10, LIMCH1, RERE, DAPK1, ZSCAN18, DBR1, ZBTB46, MSH3, BMAL2, MYBL1, BRF2, JMJD6,
ADAT1, ZNF318, TPR, PHAX, NSMCE2, XRCC1, DEK, GMEB2, RPUSD2, DDX42, CALU, FOXP1, SRSF11, ZC3H7A, RNASEH1, TERF2IP, MAD1L1, MORF4L1, NR1H2, MSANTD4, PYGO1, PUS7, XRCC4, ZHX3, TRMT1,
QKI, FKBP5, SRF, SRRM1, SFPQ, FAM161B, DUS1L, USP3, ZNF391, SV2B, RNASE1, CHTF18, RNF40, ELL3, TCEA3, ZNF232, LIN37, SSB, UBXN7, PRPF38B, ACTN4, CLASRP, IRF2BP2, ZNF674, HTATSF1,
MNT, CWF19L1, RNF138, DTL, PNKP, GMEB1, XPA, THRB, PSMC3IP, PRC1, EYA3, DPY30, SUMF1, MBIP, TLE1, GTF2E1, PUS1, RAD50, USP10, KMT2D, BTG3, GSE1, PBX2, RFX3, GNS,
TRIM33, SERPINB7, TP73, PRR14L, LRR1, MCM4, NELFA, SPRY2, ZNF185, SKIL, ZMIZ2, NCOA2, SMARCAL1, AFF4, NACC2, BRD3, RNMT, FUBP1, HINFP, HEXIM1, CCDC9B, SPTBN2, MYDGF, HMGN5, ATF7IP2,
MNAT1, PARP1, TADA3, GINS1, SOBP, ERCC1, RTF2, PUS10, FRA10AC1, CWC27, HPF1, HIVEP1, MCM2, THUMPD1, TBL1X, USP1, TRNAU1AP, RAD51AP1, ATN1, SUMO1, LRRC42, KAT14, TRERF1, U2AF1, SLFN5,
CMTR1, THUMPD2, CRIPT, VGLL4, KHDRBS3, SPTBN1, ZBTB9, C1orf174, TXNDC5, ZNF436, MEF2D, LRRC41, PFKFB3, MLH3, CCND3, MORC4, GTF2E2, RBL2, HELLS, ZBTB8A, SAP30BP, ZNF195, TCEA2, PUS3, WDR55,
TDG, CDKN2AIP, NSL1, UFD1, ANP32B, PML, PPM1G, DDX46, MAML3, MLLT1, CHD8, CTSB, AKAP7, SUPT5H, MAX, ZNF821, CIC, ZFP3, NUDT21, SF1, PAPOLG, IGF2, TGIF2, POLB, KHDRBS1,
SSBP3, CHD9, SRSF2, RBAK, CDKN1A, GPS2, PPT1, THYN1, LSM5, UBE2T, CCAR1, CCDC174, RPSA, MYBL2, DCAF5, TOPBP1, SMNDC1, PCF11, ANKRD10, OGG1, NCOA3, SNAPC1, KAT8, SKP2, WDR70,
PUF60, MIER1, ARB2A, ZNF579, TAF15, ANLN, DSN1, SUOX, PRKRIP1, CLP1, DPF2, PNISR, TAF12, HYOU1, MIX23, PWWP2B, KCTD1, NR4A3, FKBP2, PRCC, MCM7, PPP4R3A, UBR7, NUFIP2, NAGA,
CHCHD10, GINS2, RAD54L, SWI5, GOLGA4, HMGB1, YJU2, RAD9A, PYGO2, RCOR1, PCGF3, BRME1, ELF3, NCOA6, LUC7L3, POLA1, CDC73, WDR4, FOXK2, PCNP, GORAB, SNRPD2, ZNF572, G3BP1, POGK,
ELK1, POLD4, RAD54L2, ZNF784, SIVA1, GPATCH8, PCNA, EIF3F, PMS1, DCPS, DIDO1, SETD1A, TLK1, PRMT6, HIRIP3, NAB2, ZNF830, TOX4, SLBP, PPP4R2, ATRIP, ZFTRAF1, ZNF414, RTCB, ABITRAM,
PER2, COX19, HNRNPK, POU2F1, USP37, SAAL1, BRD8, DCAF1, SREK1IP1, AKAP8L, AK2, MBNL1, ZBTB25, HEXIM2, ZNF3, ZNF229, SNRPA, SAP30, SPIN1, COA6, SNAP25, USP7, COA5, RB1, FOXJ3,
DCAF15, ARK2N, ATXN1L, HUS1, ZNF239, NTM, CCAR2, SCNM1, BCL7A, ENTR1, TAF4, FERMT3, SNAPC2, RPS6KA4, DHX38, MED15, RBM26, MMS22L, KDM4B, CXXC1, ATMIN, NOL4L, TAF11, TRIR, RBBP8NL,
RARA, CHCHD2, PPP4R3B, PTRH1, FOXK1, PKNOX1, KIAA1143, SUMO3, POLD3, GCC1, ERCC5, SEPHS1, RNF220, POLD1, ZFAND3, RAB11FIP3, MPG, POLA2, MRNIP, ATXN1, GRHL2, TSLIG3B, WAPL, TRIM11, ZKSCAN4,
MSH6, DIABLO, TLE4, SBNO1, FOXN2, MCMBP, TCOF1, MCM6, ZNF609, JMJD1C, KRABD4, FBXO46, REPIN1, MCM5, SNRPC, TLK2, LENG1, PPWD1, ORC3, TCF3, NONO, CWC15, DDX1, GMPS, ZNF146,
LIN54, ZBTB14, CRELD2, SIX4, ZNF217, CCNT1, ERCC2, FEN1, CREBBP, NEB, GTF2H3, SNRNP70, ELF2, DDB2, FOXA1, PHF23, PSME3IP1, CSNK2B, AKIRIN1, ZNF814, HMGXB3, PLEKHD1, FBXL19, DNASE2, DXO,
ANKRD12, MAML1, BCL7B, ZBTB3, FARSA, CBX3, AMBRA1, DUS3L, ATF1, ZNF143, ARNT2, KLF13, PSPC1, FKBP7, UBOX5, PDS5A, GMNN, NPLOC4, MRE11, HMGB3, METTL1, RP9, LIN9, SERBP1, DNAJC8,
RBBP8, TAF6, MRFAP1, FAM76A, MED25, MEPCE, CCNE1, PPIG, KLF16, TLE3, NOVA1, SMCHD1, BCL6, LUZP1, MIER3, RPA2, DNAH2, VMAC, ATF7IP, C9orf85, CBFA2T3, KMT2E, TSEN34, NELFE, FAM169A,
PRIM2, CTBS, WDHD1, GINS3, ERICH1, NCOR2, ZNF839, PPIL4, RXRB, CCNH, AKIRIN2, DR1, AUNIP, PPP1R18, ZBTB35, SUPT4H1, RYBP, FNBP4, RGS20, RPA3, GABPA, HDGF, INTS3, SOX9, ZMYM2,
FOXJ2, HMGB2, PAPOLA, SP4, CHEK2, DDX59, SLFN11, ZNF207, ZHX1, XRCC2, DCUN1D5, GRHL3, NAB1, SIX5, TIPIN, COX17, NPC2, ZNF140, GPATCH1, QSER1, MND1, APTX, HOMEZ, RTL6, PPARD,
NFYB, SFSWAP, ENDOG, MNX1, SCLY, CLSPN, ECHDC2, NENF, GABPB1, ZRANB2, NFATC2IP, SUMF2, ARSA, ELF1, ZNF83, TP53, DAZAP1, CPSF6, CHFR, DONSON, FAM50A, VRK1, SETD1B, IWS1, ZBTB1,
SP3, GAA, MORC2, PRMT2IP, KDM3B, THRA, ARL6IP4, KHDC4, TSEN2, SKI, C12orf43, GTF2B, RBBP7, ZNF622, AMMECR1L, ZNF829, E2F8, FBRS, PCIF1, KCTD15, ZSCAN20, ZNF300, SIRT1, GALNS, AFF1,
CD2BP2, PABIR2, RFX7, SF3B2, SYNGR3, TCERG1, STEEP1, DBF4, GABPB2, C1orf52, XTBD1, FAM76B, TAF3, PRKCSH, SYTL2, ZC3HC1, CDK9, DTWD1, HAT1, SETMAR, APEX1, RNF216, PBX1, NELFB, PRPF40A,
RAD18, MAZ, PEAK1, POLL, GTF2H5, RSRC2, QRICH1, BOD1L1, GINS4, E2F2, ALKBH5, SNAPC3, NSRP1, ZNF117, METTL14, IRF2BP1, RAD54B, RCOR2, POLR3G, S100PBP, ZNF250, ARID3B, C11orf58, MYSM1, PCGF5,
KNL1, PDIA3, TRIM28, PUS7L, FTO, DHX35, BCL9L, LIG1, SP6, MLLT3, ZNF618, TRIAP1, ZNF688, HDIP1, CALR, TXNDC12, SUGP1, PRPF39, RAB11FIP4, CRACD, CRY1, GLA, CHCHD7, PAF1, SP100,
TUT1, MCM9, UTP25, CPSF7, BCCIP, LDB1, CIRSR, POLD2, NASP, RNASET2, HIVEP3, ORC2, CDK11B, GTF2H1, TCEA1, CBFA2T2, RCC2, SPDEF, GIGYF2, TCF12, MEIS1, NFYA, OTUD5, RCN1, SPAG7,
MCM3, FMC1-LUC7L2, CHTF8, FOXP4, RPRD1A, ZNF703, CCNT2, MLH1, BRF1, SET, SCAND1, KLF10, CTSL, ETV6, SLC4A1AP, POLE2, CCDC12, ARID1A, NACC1, BRD4, U2AF2, MBD3, TAF8, BATF, CTSD,
DIS3, TRIM24, AGGF1, DCLRE1C, ERCC4, RFX1, MORC3, PCYT1A, CTBP2, ACTL8, MYB, WEE1, PMF1, ZNF639, LIN52, PHF5A, SF3B4, GATAD2B, DNAJC17, RBM27, WDR83, SENP6, SALL2, GTF2H4, CTBP1,
DDA1, RBBP4, ZNF738, PROSER1, CTNNBL1, ZNF76, GATAD2A, EPOP, CDK11A, ZNF580, NOSIP, PHF21A, YEATS2, TCEAL4, METTL3, RBM33, RCOR3, FBXO38, SRRT, EHMT1, NRF1, SPIDR, ZMIZ1, EEA1, U2AF1L4,
PDCD4, BACC1, RSRP1, SIRT6, PIAS4, KIFC1, GTF2F2, HMG20B, LUC7L, TSEN15, MSH2, SAE1, SOX13, ZNF24, PPRC1, MESD, TET3, PPP1R10, DNMT1, RAVER2, TAF1, GRHL1, ARGLU1, ZNF503, MT-CO3,
ZNF654, SP1, UNG, FAM199X, EIF3A, WBP4, FBH1, MAMLD1, HDAC2, SBNO2, ZC3H15, SSBP4, SMARCAD1, CLK3, TIMELESS, HSPA5, ZNF750, FAM50B, SPINDOC, ENGASE, CCDC117, ARNT, HOXD8, KLF3, FUS,
LYZL1, RTF1, IRF2BPL, C5orf22, WIZ, TP53BP1, UBA2, ORC4, IDS, CRY2, ELL, CYP4V2, ILKAP, HNRNPLL, RAD1, PRPF18, ZNF516, DSCC1, EWSR1, CBX1, RNASEH2C, TRMT5, PQBP1, LRWD1, ZMYM6,
EHMT2, CAPRIN1, SNAPC4, INIP, TRIB3, PPP1R8, ARID1B, CCNE2, GPKOW, NFYC, ZNF114, CDC7, CGGBP1, BICRA, IRX5, P4HB, KLF4, TAF13, USP11, CHCHD5, ZCWPW1, RBBP6, CHD1L, PSME3, RBBP5,
EP300, SOX12, DDX17, KDM4C, SFR1, CARNMT1, SS18L1, SPRTN, RNF20, RNF113A, DHX34, SPTAN1, HSF2, CCDC82, TIMCC, HSF1, TAF5, ASB7, OGFOD1, GPALPP1, NELFCD, DRAP1, ARID4B, EAF1, HABP4,
MBNL2, COA7, ESRP2
